Organism: Xenopus tropicalis
Source: Gene Ontology annotations
Aspect: biological process
Evidence codes: IBA biological aspect of ancestor

Genes annotated directly (1):
- naglu (N-acetylglucosaminidase, alpha): involved in, IBA

Further genes annotated to more specific terms (5):
- ndst1 (N-deacetylase/N-sulfotransferase (heparan glucosaminyl) 1)
- glce (glucuronic acid epimerase)
- ndst2 (N-deacetylase/N-sulfotransferase (heparan glucosaminyl) 2)
- ndst4 (N-deacetylase/N-sulfotransferase (heparan glucosaminyl) 4)
- ndst3 (N-deacetylase/N-sulfotransferase (heparan glucosaminyl) 3)

GO term: heparin proteoglycan metabolic process
The chemical reactions and pathways involving heparin proteoglycans, which consist of a core protein linked to a heparin glycosaminoglycan. The heparin chain is composed of the repeating disaccharide unit beta-(1,4)-N-acetyl-D-glucosamine-alpha-(1,4)-hexuronic acid, the former being either sulfated or deacetylated on its amino group as well as sulfated on one of its hydroxyl groups, and the latter being e a mixture of sulfated and nonsulfated D-glucuronic and L-iduronic acids. Heparin is similar to heparan sulfate but it contains more N-sulfate and O-sulfate groups. Heparin proteoglycans are stored selectively in the secretory granules of mammalian mast cells.
Identifier: GO:0030202
Synonyms: heparin metabolism
Parent terms: is a proteoglycan metabolic process
Child terms with annotated genes: heparin proteoglycan biosynthetic process (5)
